# 19658189-TableS4

Organism: Homo sapiens
Source: Harmonizome dataset GeneSigDB Published Gene Signatures
Set type: PubMedID
Association: gene-PubMedID associations by PubMedID of publication reporting gene signature
Measurement: association by data aggregation

Genes (1464):
A2ML1, ABCB4, ABCC1, ABCC8, ABI2, ABL1, ABTB3, ACACA, ACD, ACKR4, ACLY, ACOT7, ACP3, ACP5, ACSBG1, ACSM3, ACSM6, ACSS1, ACTB, ACTG1, ACTG2, ACTN3, ACVRL1, ADA2, ADAM12,
ADAMTS2, ADAMTS20, ADAMTS4, ADAMTS8, ADAMTSL1, ADARB2, ADCK2, ADD3, ADGRB1, ADGRE2, ADGRE5, ADGRG2, ADGRG5, ADIRF, ADISSP, ADM2, ADORA2B, ADRA2C, ADSS2, AGBL2, AGO3, AGPAT4, AGRN, AIF1, AIM2,
AKNA, ALDH1A3, ALDH3A1, ALDH3B1, ALG6, ALPL, ALS2CL, AMY1B, AMY1C, ANKRD13C-DT, ANKRD13D, ANKRD29, ANKRD35, ANOS1, ANPEP, ANXA2, AOC3, AOX1, AP1M2, APBA2, APOBEC3F, APOD, ARFGEF3, ARHGAP11A, ARHGAP15,
ARHGAP28, ARHGAP4, ARHGAP45, ARHGAP9, ARHGEF19, ARHGEF39, ARHGEF4, ARHGEF5, ARID3B, ARL6IP6, ARL8A, ARMC9, ARRDC2, ARRDC4, ASB15, ASCC3, ASF1B, ASMTL, ASNS, ASPHD1, ASPHD2, ASRGL1, ASTE1, ATCAY, ATP11C,
ATP13A5, ATP2A2, ATP5MC2, ATP6V0A4, ATP6V1B1, ATP6V1C2, ATP6V1E2, ATP8B2, ATP8B3, AURKB, AURKC, AUTS2, AZU1, B3GAT1, B3GNT4, B4GALNT4, BAIAP2, BAIAP2L1, BAIAP2L2, BARHL1, BASP1, BATF2, BCAR3, BCAT1, BCL11B,
BCL2L11, BCL2L12, BCL6B, BCO1, BDKRB1, BFSP2, BGN, BLM, BLNK, BMF, BMP4, BMP6, BNC1, BNC2, BRAF, BRCA1, BRSK2, BSN, BST2, BTN3A1, BTN3A3, C17orf58, C18orf54, C1orf94, C1QTNF4,
C1R, CA12, CA4, CA5B, CA7, CA9, CACNA1F, CACNA1H, CACNA2D3, CACNG1, CACNG4, CACNG5, CACNG7, CAD, CAMK2N1, CAMK2N2, CAMKV, CAPG, CAPN12, CAPN13, CAPN5, CARD11, CARMIL2, CASK, CATSPER2,
CBLC, CBR3, CBS, CBX1, CBX2, CCDC177, CCDC50, CCDC77, CCKAR, CCKBR, CCL18, CCL8, CCM2L, CCNA1, CCNA2, CCNB1IP1, CCNB2, CCNF, CCNL2, CD19, CD200, CD248, CD33, CD38, CD40,
CD44, CD6, CD72, CD74, CD79B, CD82, CD83, CD86, CD9, CDA, CDC20, CDC25B, CDC25C, CDC7, CDCA2, CDCA4, CDCA5, CDCA7, CDCA7L, CDCA8, CDCP1, CDH23, CDH3, CDON, CDR2,
CDS1, CDT1, CELSR3, CEMIP, CENPA, CENPH, CEP131, CEP15, CEP72, CFD, CGN, CHD4, CHGA, CHRM3, CHRNA5, CHRNB4, CHST4, CHST6, CHST9, CHTF18, CILP2, CIT, CKB, CKMT1A, CKMT1B,
CKS2, CLCF1, CLDN10, CLDN19, CLDN23, CLDN3, CLDN5, CLDN6, CLDN7, CLEC14A, CLEC1A, CLEC2A, CLEC2D, CLTCL1, CMTM7, CNBD2, CNFN, CNIH3, CNMD, CNOT12, CNTN2, CNTNAP2, COBL, COCH, COL12A1,
COL14A1, COL15A1, COL17A1, COL1A1, COL1A2, COL23A1, COL5A1, COL5A3, COL6A1, COL6A2, COL6A3, COL8A2, COL9A2, COL9A3, COMT, COPG2, CORO2A, COTL1, COX4I2, CPAP, CPNE4, CPNE8, CR2, CRABP1, CREB3L3,
CRIP3, CRISPLD2, CRLF1, CRTAP, CRYBA4, CRYBB1, CRYBG1, CRYBG2, CRYM, CSMD3, CST1, CST6, CSTL1, CTAGE1, CTCFL, CTH, CTHRC1, CTNNA2, CTSH, CTSK, CTSO, CTSS, CTSZ, CUL4B, CXCL1,
CXCL6, CXCL8, CXCR4, CYB5R2, CYBRD1, CYFIP1, CYP11A1, CYP26A1, CYP27B1, CYP2F1, CYP2S1, CYP4B1, CYP4F12, CYYR1, DACT2, DAPK1, DAZAP1, DBH, DBP, DCN, DCX, DDIT4, DEF6, DEPDC1B, DGKG,
DIAPH2, DIDO1, DIPK2B, DIRAS1, DLGAP1, DLL1, DLL3, DLX4, DMRT2, DNMT3A, DNMT3B, DPEP2, DPPA2, DPPA4, DPPA5, DPT, DPYSL2, DTNB, DUSP4, E2F1, E2F5, E2F7, ECHDC3, ECM1, EDARADD,
EFEMP1, EFHD2, EGFL6, EGLN3, EGR2, EHD2, EHF, EIF2S3, EIF4EBP2, EIF4EBP3, ELAVL2, ELF3, ELK4, ELL3, ELMO1, ELMO3, EMID1, EMP1, ENPP1, ENPP2, ENSA, ENTPD1, EPAS1, EPB41L2, EPB41L4B,
EPHA1, EPHB1, EPS8L1, ERRFI1, ESCO2, ESPL1, ESR1, ETS1, F2RL1, F3, FABP5, FAM107A, FAM20C, FAM53A, FAM90A1, FANCD2, FANCG, FAP, FASN, FAXC, FBL, FBLN1, FBLN5, FBN1, FBN3,
FBXL16, FBXL9P, FBXO11, FBXO2, FCER1G, FCHO1, FCN3, FES, FGD3, FGD5, FGF13, FGF19, FGF2, FGF8, FGFR1, FGFR2, FGL2, FGR, FHL3, FHOD1, FIRRM, FKBP11, FKBP2, FLNA, FLNB,
FLT1, FLT4, FMNL2, FMO3, FN1, FNBP1L, FNDC1, FNDC11, FOXA3, FOXD1, FOXD2, FOXD3, FPGS, FRG2, FUT2, FUT8, FXYD5, FZD9, G0S2, G6PD, GAB2, GABBR1, GABRA4, GABRB3, GABRD,
GABRG2, GABRP, GABRR1, GAL, GAL3ST1, GALNT10, GALNT12, GALNT17, GALNT6, GALNT9, GAP43, GATAD2A, GCNT2, GDF1, GDPD5, GGT2P, GH2, GHRHR, GIMAP8, GJA1, GJA4, GJB3, GLDC, GLDN, GLI1,
GLI2, GLIPR1, GLIS2, GMIP, GNA14, GNA15, GNG3, GNG4, GNL1, GNPTAB, GPAT4, GPC2, GPC4, GPM6B, GPR143, GPR15, GPR160, GPR17, GPR19, GPR63, GPR68, GPSM3, GRB10, GRB7, GREM1,
GRHL2, GRHL3, GRIN3B, GRM4, GRPR, GSTM5, GSTO2, GSTT1, GUCA1A, GUCY2D, GUCY2F, GYG2, GYPE, H1-5, H2BC10, H2BC14, H2BC7, H2BC9, H3-3B, H3C3, H4C12, H4C6, HAPLN3, HAS3, HASPIN,
HBG1, HBQ1, HBZ, HCLS1, HCP5, HDGFL1, HEATR1, HELLS, HELT, HES5, HES6, HEY2, HEYL, HHLA2, HLA-A, HLA-B, HLA-DMA, HLA-DMB, HLA-DOA, HLA-DPA1, HLA-DPB1, HLA-DRA, HLA-DRB3, HLA-E, HLA-F,
HLA-G, HMBS, HMCN1, HOXA9, HOXB8, HPCAL4, HPN, HPS3, HPS4, HS3ST2, HSD11B2, HSPA12B, HSPA2, HSPB6, HTR7, HYDIN, ICAM2, ICE2, ID1, IDS, IFI44, IFIH1, IFIT3, IFITM1, IFITM3,
IGFBP2, IGFBP4, IGSF21, IGSF9, IL11, IL15, IL17RE, IL1B, IL1R1, IL1RN, IL22, IL24, IL27RA, IL2RB, IL6, ILDR1, ILF3, IMPA2, IMPDH2, INA, INAVA, ING5, INHBE, INMT, INSM1,
IQGAP1, IRAK4, IRF1, ISG20, ISLR, ITGA11, ITGA2B, ITGB1, ITGB3BP, ITLN2, ITPR2, ITPR3, JADE1, JAM2, JARID2, JPH4, KCNA1, KCNAB1, KCNAB2, KCNB1, KCND1, KCND2, KCNE4, KCNG3, KCNH3,
KCNIP1, KCNIP2, KCNJ13, KCNJ6, KCNK1, KCNK10, KCNK12, KCNK17, KCNK5, KCNN1, KCNQ2, KCTD14, KDF1, KIAA1958, KIF11, KIF15, KIF17, KIF19, KIF1A, KIF1B, KIF23, KIF2C, KIF3C, KIF4A, KIRREL2,
KISS1R, KIT, KLC2, KLF4, KLF5, KLHL40, KLHL7, KLK6, KLK7, KLRD1, KMT5B, KNTC1, KREMEN2, KRT1, KRT19, KRTAP23-1, KRTAP6-2, KRTCAP3, KYNU, LAG3, LALBA, LAMA1, LAMC2, LAMC3, LAMP5,
LAPTM5, LARGE1, LAS1L, LASP1, LBP, LCE2D, LCP2, LDHD, LEMD1, LETMD1, LGALS1, LGALS7, LHX4, LHX6, LIG3, LIM2, LIMA1, LIN28B, LINC02210, LITAF, LMNB2, LOX, LRCH4, LRFN5, LRP11,
LRP8, LRRC32, LRRN1, LSM6, LSR, LY6E, LY6G6D, LYPD3, LYPD5, LZTS1, MAD2L1BP, MAD2L2, MADCAM1, MAFF, MAGEL2, MAL2, MAMDC2, MAN2A1, MAN2B1, MANEAL, MAOA, MAP3K9, MAP4K1, MAPK8IP1, MARVELD3,
MAST1, MATK, MATN3, MBD2, MBP, MCOLN2, METRN, METTL27, MFAP2, MFAP3L, MFAP5, MFNG, MGLL, MGMT, MICAL1, MICB, MID1IP1, MIR9-1HG, MKI67, MKNK2, MLPH, MMP1, MMP14, MMP16, MMP24,
MMP25, MMP3, MMP9, MOB3B, MOCS1, MOXD1, MRGPRF, MRPL11, MSC, MSLN, MST1R, MT3, MTFR2, MTHFD2, MTIF2, MTMR7, MTNR1B, MTX1, MUTYH, MVP, MX1, MXRA5, MYB, MYC, MYCL,
MYO10, MYOZ3, MYT1, NAGA, NANOG, NDP, NDST4, NDUFV3, NEFH, NEIL3, NEK11, NELL2, NENF, NFASC, NFE2L3, NFIX, NFKB2, NFYA, NGEF, NHSL3, NKD2, NLGN2, NLGN4X, NLN, NMI,
NMNAT2, NMU, NNMT, NOC4L, NODAL, NOTCH1, NOXO1, NPFFR2, NPL, NPTX1, NPTX2, NPY, NR4A1, NR4A3, NRIP3, NRK, NRM, NRROS, NRXN1, NT5DC2, NT5DC3, NT5E, NTRK3, NTSR1, NUAK2,
NUDT10, NUDT11, NUMBL, NUP205, NUP50, NUSAP1, NXT2, OAS1, OAS2, OAS3, OIP5, OLFM1, OLFML2A, OLFML2B, OLFML3, OLIG2, OLIG3, OPN1LW, OPN5, OPRK1, OR2M5, OR2T12, OR52E6, OR5H6, OR5K1,
OR5V1, OR6Q1, OR8D1, OR8H1, OSBPL10, OSBPL6, OSCAR, OSMR, OSR2, OTOA, OTX2, OVOL2, OXCT2, P2RX2, P3H3, PABPC1, PABPC3, PADI3, PAGE4, PAGE5, PAK1, PAK3, PALD1, PALS2, PAPLN,
PAPPA, PASK, PATJ, PCDH19, PCDH8, PCDHA10, PCDHA13, PCDHGB7, PCGF2, PCK2, PCNX2, PCOLCE2, PCSK1, PCSK5, PCSK9, PDE10A, PDE2A, PDE5A, PDE9A, PDIA5, PDPK1, PDPN, PDYN, PDZD4, PEAK3,
PELI1, PELI2, PFKFB4, PFN2, PFN3, PGBD5, PGGHG, PHACTR1, PHF10, PHF6, PHGDH, PI15, PI4K2B, PIM2, PIM3, PIMREG, PIP5KL1, PITPNC1, PIWIL2, PKD1L2, PKP3, PLA2G10, PLA2G3, PLAAT4, PLAC9,
PLAU, PLAUR, PLD2, PLEKHF1, PLEKHG4, PLEKHG6, PLEKHH1, PLEKHH2, PLK1, PLK4, PLP1, PLPP2, PLPP3, PLXNB3, PMAIP1, PNPLA1, PODXL, PODXL2, POFUT3, POLE, POLR3D, POMC, POU2F1, POU2F2, POU3F1,
POU5F1, PPA2, PPFIA1, PPL, PPM1E, PPP1R16B, PPP1R17, PPP2R2B, PPP2R2C, PRAMEF4, PRDM1, PRG2, PRIM1, PRKCQ, PRKCZ, PRKX, PRMT2IP, PRND, PROCR, PRODH, PROK2, PROM1, PRPS1, PRPS2, PRR11,
PRR7, PRRX2, PRSS12, PRSS16, PRSS8, PSAT1, PSIP1, PSMB8, PSRC1, PTBP1, PTBP3, PTGDS, PTGER3, PTGER4, PTGES, PTGS1, PTGS2, PTK7, PTMA, PTPN2, PTPN22, PTPRB, PTPRE, PTPRF, PTPRN,
PTPRZ1, PYCARD, PYCR1, QNG1, QPCT, QPCTL, QTRT2, RAB11FIP4, RAB20, RAB25, RAB37, RAB38, RAB3B, RAB3C, RAC3, RAD51, RAD54L, RAMP2, RAMP3, RAPH1, RARRES2, RASAL1, RASGEF1A, RASGRF2, RASIP1,
RASSF2, RBBP8NL, RBP3, RCC1, RCC2, RCN3, RCOR2, RECQL4, REEP4, RELB, RESP18, RET, RFLNB, RGMA, RGS10, RGS16, RGS2, RGS22, RGS7, RHBDF2, RHBDL1, RHBDL3, RHEBL1, RHPN2, RIMS2,
RIPK4, RIT2, RNASE1, RNASE6, RNASET2, RND1, RND2, RNF130, RNF133, RNF135, RNF26, RNF39, ROBO3, RORB, RPGRIP1, RPL14, RPL18A, RPL27A, RPL3L, RPLP0, RPRM, RPS3, RPS4X, RPS4Y1, RPSA,
RRBP1, RRM2, RTEL1, RTL3, RTN1, RTN4R, RTTN, RUMY1, RUNX3, S100A10, S100A11, S100A3, S100Z, SALL1, SALL2, SALL4, SAMD14, SAPCD2, SBK1, SBSN, SC5D, SCARA3, SCARA5, SCG2, SCN1B,
SCNN1A, SCNN1G, SCRIB, SCUBE1, SEH1L, SEM1, SEMA4A, SEMA4C, SEMA4D, SEMA5B, SEMA6A, SERP1, SERPINE2, SERTAD3, SERTAD4, SEZ6, SEZ6L2, SFN, SFRP2, SGCD, SGO1, SH2D2A, SH2D3A, SH2D3C, SH3BGRL3,
SH3BP1, SH3GL2, SH3PXD2B, SHMT1, SHTN1, SIGIRR, SIGLEC7, SIM2, SIN3A, SIPA1L1, SIX4, SKP2, SLA2, SLC15A3, SLC16A11, SLC16A2, SLC16A4, SLC16A6, SLC16A9, SLC17A7, SLC19A3, SLC1A1, SLC1A2, SLC1A5, SLC1A6,
SLC24A1, SLC25A22, SLC25A25, SLC25A29, SLC26A5, SLC27A3, SLC28A1, SLC2A1, SLC32A1, SLC35B4, SLC35D4, SLC35F2, SLC38A5, SLC39A2, SLC39A4, SLC43A2, SLC43A3, SLC44A1, SLC44A4, SLC45A3, SLC49A3, SLC4A7, SLC4A8, SLC66A3, SLC6A15,
SLC7A1, SLC7A11, SLC7A3, SLC7A5, SLC7A7, SLC7A8, SLC8A2, SLC8B1, SLCO1A2, SLCO2A1, SLIT1, SLITRK5, SMARCC1, SMARCD1, SMARCD2, SMCR8, SMOC2, SNAI1, SND1, SNRPA, SNTG2, SNX10, SNX22, SNX5, SOCS1,
SOX10, SOX13, SOX17, SOX18, SOX21, SOX3, SOX6, SOX8, SP110, SPAG4, SPAG5, SPAG6, SPANXA1, SPANXB1, SPANXC, SPARC, SPATA16, SPATA6, SPI1, SPMIP5, SPOCK2, SPTBN4, SRD5A1, SRPX2, SSC4D,
SST, SSTR1, SSUH2, ST14, STAB1, STARD5, STAT5A, STC1, STC2, STEAP1, STIL, STK10, STK31, STK32A, STMN2, STMN3, STOM, STX16, STX6, STXBP1, STXBP6, SULT2B1, SULT4A1, SURF6, SUSD3,
SYN2, SYNE3, SYNGR3, SYP, SYPL1, SYT13, SYT17, SYT6, TAB3, TACC3, TAF1A, TAGLN2, TAP2, TBC1D16, TBC1D2, TBXA2R, TBXAS1, TCEAL2, TCERG1L, TCF15, TCF3, TCF7L1, TCFL5, TCIM, TCN2,
TCOF1, TDRD10, TDRKH, TEAD4, TEK, TEKT3, TENT5B, TERF1, TESK2, TESMIN, TEX15, TFAP2B, TFAP2C, TFAP4, TFCP2L1, TFF3, TFPI2, TGFBI, TGFBR1, TGM1, THBD, THBS2, THY1, TICRR, TIE1,
TIMELESS, TIMP2, TIMP4, TINAGL1, TJP3, TKT, TKTL1, TLCD3B, TLE1, TLE3, TMBIM4, TMC4, TMCC3, TMEFF1, TMEM108, TMEM125, TMEM131L, TMEM252, TMEM254, TMEM54, TMEM87B, TMEM92, TMPRSS2, TMPRSS3, TNC,
TNFAIP2, TNFAIP6, TNFRSF14, TNFRSF1B, TNFRSF8, TNIP3, TNK1, TNNT1, TOM1L1, TOP1MT, TOP2A, TPBG, TPCN1, TPD52, TPM4, TPST2, TPX2, TRAF4, TRERF1, TRIM10, TRIM14, TRIM22, TRIM38, TRIM46, TRIM47,
TRIM6, TRIM9, TROAP, TRPC6, TSPAN32, TSPYL5, TTF2, TTK, TTLL6, TUBB2B, TUBB3, TUBB4A, TUBB7P, TUBGCP6, TUFT1, TUSC1, TXNRD2, TYROBP, U2AF1L4, UBE2C, UBE2Z, UBTD1, UCP3, UGT3A2, UGT8,
UMPS, UNC5A, UNC79, UNC93B1, UNG, UPK1A, UPK2, USP44, UST, UTF1, UTS2, VANGL2, VCY, VENTX, VGF, VGLL3, VPS53, VSTM4, VWCE, VWF, WDFY2, WDHD1, WDR49, WDR5, WDR54,
WDR72, WFDC2, WFIKKN1, WIF1, WNT10B, WNT3A, WNT4, WWC1, WWOX, XKR4, ZDHHC18, ZDHHC19, ZDHHC22, ZFP42, ZFY, ZIC2, ZIC3, ZMYND15, ZNF101, ZNF136, ZNF215, ZNF217, ZNF267, ZNF423, ZNF462,
ZNF483, ZNF485, ZNF493, ZNF519, ZNF546, ZNF578, ZNF581, ZNF609, ZNF639, ZNF644, ZNF649, ZNF662, ZNF695, ZNF81

Study: PMID:19658189
Link: http://genesigdb.org/genesigdb/signaturedetail.jsp?signatureId=19658189-TableS4
